# Cdx2 (caudal type homeobox 2)

Organism: Mus musculus
Source: ChIP-Atlas target genes
Method: ChIP-seq peaks within 1 kb of the transcription start site, averaged over public experiments; at most 1,000 genes are listed

Genes ranked by mean peak score (1000):
Hoxc5 Kmt2a Ifi205 Hoxd4 1700029F12Rik Trim2 Fzd10 Hoxb4 Zc3hav1l Rnase2b Cltc Dnm2 Nfat5 Rnf214 Sspn Tbce Asmt Serpinb9e Dennd1b Stra6l Zfp996 Cdca7 Tfrc Hoxc4 Smarcad1
Prl6a1 Oasl1 Cdk18 Stard10 Nck2 Fem1al H2az2 Hoxa4 Prame62 Hoxb9 Krtap12-24 Hnrnpa0 Ogdhl Zfp268 Fgd4 Mtf2 Slco1a6 Shmt1 Upk1a Gm829 Slc40a1 Pccb Tmem11 Saa3 Rin2
Nfyb Kat6a Osbpl9 Utrn Cst9 Zfp982 Itprip Reep3 Vmn2r4 Atp6ap1l Ptprs Tnnt3 Upp1 Dsc2 Grip1 Traf3ip2 Ctnna1 Zfp341 Stag3 Gpc2 Pdik1l Rnf128 Zfp512b Nlrc3 Mllt1
Tbc1d2 Rpe Tmod3 Zyg11a Tex14 Ift46 Nr6a1 Hsp90aa1 Stat3 Hdac2 Lrrn4 Sema4d Rock2 Klhl24 Snx24 Trp53bp2 Rgs5 Vangl2 Hspe1 Hspd1 Micu2 Dao Xntrpc Ffar4 Fasl
Or5c1 Gtf3c6 Atf7ip2 Otx1 Gabpb2 Fbp2 Sgms1 Arpc2 H4f16 Exoc6 D630023F18Rik Morc3 C130073F10Rik Ogt Mid1 Pth1r Eif2b5 Pou5f1 Snx12 Stat1 H4c11 Gsdma3 Mgat4b Vps37c Sh2d4b
Nabp1 Efna4 Dusp6 Sh2d5 Morc2a Dppa1 Tsen54 Caskin2 Ints6 Tpd52 Syp Serpinb9g Zdhhc21 Ube2q1 Tmem185b Gcnt3 Meis1 Zfp568 Eapp Terf1 Mdfic Mmp27 Scmh1 Tlx2 Neto2
Mob4 Zfp280d Sdf4 B3galt6 Abcg2 Vil1 Slc25a24 Sfi1 Tdrd7 Arg1 Bmp4 Tti2 Hsd17b2 Prr14l Pygb Ptk2 Kbtbd6 Chac2 Amt Sycn Pfdn4 Gid4 Cyp24a1 Tes Rbm25
Ccl20 Krt9 Brf2 Zcwpw1 Gcnt2 Zfp821 Ist1 Papss1 Wnt11 Hoxa7 Ciart Atp5mj Foxred2 Atl3 Rrm2 Zfp91 Lpxn Zfp408 Hsp90ab1 Zfp976 Bpifc Alyref2 Arhgap12 Eif5a2 Tff3
Eomes Cwc22 Tkfc Ddb1 Trim44 Maf Tmem40 Gpr4 Supt7l Slc4a1ap Slc7a9 Tspan9 Mcm3 Dmbx1 Ubxn2a Tmem69 Gpbp1l1 Alpk3 Krtap2-4 Ak1 Specc1 Or8u8 Pcnx3 Map3k11 Rbm47
Arln Ehd4 1700067K01Rik Tas2r114 Raver1 Tasor Cd2bp2 Acp6 Hes1 Tph1 Dmtn Ski Pogk Ehbp1l1 Vmn1r15 Usp1 Vrk1 Tgif1 Foxo1 Cep97 Plin3 Cd38 Eid2b Or13p4 Serpinb12
Tnfrsf9 Hoxb3 Knl1 Wdr11 Mr1 Ifnz Kcnip2 Rabep2 Clcn4 Gse1 AW549877 Ppp2r3a Oas3 A430005L14Rik Ssbp2 Zscan20 Praf2 Eci3 Ly6c1 Hoxd3 Depdc7 Sdc4 Spata31e2 Cacnb2 Zfp28
Xpnpep3 Thpo St13 Triml2 Arhgap32 Senp2 Elf5 Cdx1 Eif4b Zfp975 H2-T3 Clca3b Agfg1 Psap Taf5 Pitpnm2 Abhd17a Uqcc2 Rtn4 Fem1a B9d1 Zbtb39 Tex19.1 Cyp2g1 Vamp9
Serf1 Rdm1 Lgsn Gjb3 Tmem59 Mcrip1 Iftap Cd47 Rbbp8nl Supt6 Sdf2 Hacd2 Abcf3 Vmn1r232 Mrps23 Acot7 Pcbp4 Cldn4 Tbc1d14 Sumo1 Larp1 Hbp1 Gsto1 Hdgf Dapk3
Prl7d1 Or7g30 Dnajb1 Per3 Nepn Pcyox1l Nuak2 Mief2 Flii Trmt44 Phc2 Baz1a Cwh43 Plaur Bnip2 Raet1e Raet1a Cdsn Or2b11 Dyrk1a Sec23a Usf3 Deptor Zkscan5 Tafa3
Dlst Smco4 Vav3 Gchfr Cop1 Lmo4 Eif3f Myo18a Cavin3 Epb41l5 Cmc1 1700008O03Rik Sptbn1 Prnp Prn Fhit Trim55 H3c6 Art5 Kifc1 Ccdc166 Asb8 Zcchc7 Zdhhc7 Nr1h3
Calu Malrd1 Rnf130 Anapc11 Alyref Gtpbp2 Trim29 Sfn Ldb1 Ccdc33 Eif2ak4 Syt8 Zfp984 Slc35e2 Hook1 Lama3 Zmynd8 Cpne3 Elf3 Tmcc1 Mepce Or4a68 Trim6 Plekhg3 Nrde2
Mgat4c Cradd Spam1 Herpud2 Plin2 Acot11 Ano8 E2f6 D630045J12Rik Ttc5 Slc28a3 Erbb3 Pus3 Ddx25 Bid Rhox4g Wsb2 Trip4 Csnk1g1 Tlr4 Chst2 Agrp Rab8a Zfp78 Zfp977
Gnas Ttc28 Cc2d1a Brme1 Znrf1 Ltv1 Jmjd1c Nlrx1 Ltbr AU018091 Mga H3c15 H3c14 Cysltr1 Tdrkh Tal1 Insl3 Rnf157 Tecrl Hmgn2 Lcmt2 Ddx5 Cep95 Mapda Sis
Relch Ttll11 Ppat Ivns1abp Or13n4 Nes Mfge8 Nudcd3 E2f4 Agpat1 Hibadh Duoxa2 Duox2 Exosc10 Usp38 Tcea3 Sult3a2 Grpel2 Sae1 Poldip3 Mageb16 Ptpdc1 Dyrk3 Morc1 Mgat5
Uimc1 Pcbp2 Tpbg Pcnx4 Plet1 Fam107a Tufm Tmem267 Smad6 Lpar1 Zfp523 Prim1 Ifna9 Ccdc90b Etv2 Nppb Klf16 Ascc1 Wiz Phf11d Slc45a3 Arhgef2 Ttc17 Prepl Mrps18c
Helq Gm11545 Cutc Cox15 Camkmt Hsph1 Dusp23 Plekhf2 Sestd1 Hoxc6 Srf Noct Nans Arhgap29 Kmt5c Ccne2 Sgo1 Sil1 Or8k22 Aip Dpysl2 Atg10 Akt2 Mllt6 Aven
Ccdc194 Nfkb1 H2ac19 H2ac18 Bnip3 Vwa5a Plag1 Vxn Tbx3 Dynll1 Commd1 Ankrd37 Tyw1 Polr2a Stx4a Cdc42ep4 Bcl7b Zdhhc23 Or14a257 Pth Fcer1a Cited4 Cecr2 Sumf1 Epcam
H2bc8 H2ac8 Dag1 Lrig3 Rrn3 Hspa8 P2rx4 Fam90a1b Apoo Kifc5b Vmn1r180 Urgcp Or5d18 Tdrd1 Nup107 Luzp1 Zfp148 Fbxl2 E4f1 Phlpp2 Dennd2c Pcsk1n Zfp524 Prdm14 Fiz1
Zfp518b Zcwpw2 Crebzf Azi2 Uspl1 Tmem144 Kcmf1 Prb1a Nmi Cstdc6 Asz1 Nin Akr1c6 Madcam1 Dph5 Aox1 Cabcoco1 Nptx2 Mlana Fbxo15 Fam135a Pih1d1 Mta2 Ezh2 Or5k15
Kctd5 Vps36 Tatdn2 Pira7 Pira6 Pira4 Pira11 Gm14548 Zfp385b Igf2 Eloc Triobp Swsap1 Fancd2os St3gal4 Nr5a1 Amd2 Amd1 Nae1 Ca7 Tbx2 Or56b34 Oacyl Asap2 Tssk6
Ndufa13 Miga1 Dlat Cmklr1 Bahcc1 4930563M21Rik Timp2 Hdac7 Cep41 Tma7 Fer Ccdc51 Tfpi Tfap2c Echdc3 Ubb Pou2f1 Il12rb2 Adnp Setdb1 Gm5622 Fam53c Clrn3 Themis Ppil4
Serpinh1 Utp15 Arpp21 Ankra2 Tspan15 Tfec Ostf1 Nmrk1 Fzd9 Sertad2 Lpp Mon1b Gm13285 Taf4 Scyl1 Dhrs13 Gm973 Cyp17a1 Efr3a Gm13275 Ccdc120 Tinagl1 Vmn1r120 Stk38l Spink5
Speg Slc22a14 Lrrc2 Gpr34 Gad1 Foxi3 Eml6 Cnep1r1 Tmbim7 Ppp1r2 Acp5 Jag2 Dnaja1 Rcan1 Pradc1 Mrgpra4 Cct7 Rpl37a 1110002E22Rik Cnih3 Retreg2 Cnppd1 Zfp947 Setx H2bc6
H1f4 Vax2 Taf15 Kctd9 H4c18 Ift38 Cdca2 1700037C18Rik Rmi1 Or5ak22 Or8s8 Lin28a Hnrnpk Or5m13b Meiosin Zfp87 Abca8b Or4c103 Or5m11b Mettl15 Mat2a Btn1a1 Slc5a12 Klrk1 Hoxa2
Tceanc2 Popdc3 Atp5mg Or8b57 Alg9 Gm13290 Gm13289 Zfp251 Washc5 Vmn1r254 Vmn1r244 Rhot2 Palm Nsmce2 Impa1 Cp Trappc2b Fus Fryl Ubfd1 Tsc22d1 Ears2 Uggt1 Slc10a2 Ifitm1
Calm1 Hspa1b Cbx5 Tesmin Syne3 Slc7a1 Prdm2 Marchf7 Hnrnpa2b1 Cbx3 Pkdcc Lce3b Ctla2b Mnd1 Tjp3 Tcaf1 Pofut1 Plagl2 Pip5k1c Or5ac15 Kir3dl2 H1f2 Chrnb3 Cd86 Pdp2
Alyreffm13 Alyreffm14 Alyreffm10 Alyreffm17 Alyreffm16 Gm21293 Alyreffm15 Scaper Rnf8 Rnf125 Csrnp2 Tmem109 Pip4k2b Opcml Epha4 Pierce2 Ccpg1 Paics Kbtbd7 Mpnd Capns1 Aig1 Stk25 Gtf2a1 Actb
Zpbp Polk Gm8978 Cert1 Sbds Prkra Mtap Gm4791 Vmn2r2 Vmn1r103 Steap3 Srsf11 Slc7a4 Rfxank Pttg1 Or8c20 Or6c217 Lingo2 Krtap27-1 Kat8 Mef2bl Xtbd1 Borcs8 Acoxl Ndufa12
Rnaset2b Rnaset2a Ppp2r5a Ndst1 Tlx3 Cdkl3 Smad7 Yy1 Shisa3 Klra7 Gucy2c Aldh1a2 Zfp663 Stip1 Rps29 Pik3r2 Mvd Trmt61a Or52ac1 Cntln Tent5d Slc41a3 Ncoa7 Mettl1 Eef1akmt3
Chmp1b2 Tmem245 Adipor2 AF366264 Scd1 Mink1 Etfrf1 Dnai7 Vmn1r91 Vmn1r151 Prss38 Paqr3 Or5b101 Crb1 Akap19 Rita1 Ddx54 Tnfsf13b Rnpep Rasd2 Nlrp4a Zfp281 Ube2b Rsrp1 Ppig
Or4s2b Napepld Dux Bin1 Vmn2r111 Srsf7 Nanp Mesp2 Klra1 Tomm7 Magohb Fubp3 Prss30 Tnrc18 Pm20d1 Plau Ostm1 Kdm3a Epc2 Chmp3 Pcif1 Nup43 1810065E05Rik Usp47 St6galnac6
Snx15 Pgam1 Or4c115 Or8k3 Nid2 Mbnl1 Kcnk2 Gsta13 Coq3 Cds1 Srsf3 Smim40 Ikzf3 Hnf1b H3c2 Dnajb9 Smarcd2 Grhl2 Dph3 Adora1 Zfp689 Tpcn1 Slco2b1 Lrrc19 Drc10
Eif1ad Dnah5 Chordc1 Chdh Banf1 Aasdh Speer4f2 Mrpl11 Kif2a Stag1 H2bc18 Akr1b7 Actrt3 Vipas39 Pdgfra Gstz1 Fbxl5 Cct8 Ahsa1 Vmn1r152 Vmn1r104 St3gal2 Rps6ka2 Pou1f1 Btbd8
Adgrl1 Pemt Nucleolin Zfp959 Ubc Tspan13 Snrpd1 Rilp Guf1 G3bp1 Dusp5 Cct4 Zfp870 Trim38 Spink10 Rgs12 Or5ak23 Or11h7 Or5b102 Lig4 Ifi27 Gys2 Fbxo38 Defb37 Clca4b
Clca4a Bpnt2 Bok Bloc1s4 Apol11a Abhd13 Vmn1r40 Vcl Nmt1 H2bc4 H2ac6 Zfp146 Syce2 Jtb Gypa Ube2f Slc16a5 Or5m5 Gm6600 Crem Ssu72 Slc20a1 Serpinb9c Rpp25 Faf1
